Sweat_gland
Homo sapiens, Enrichr library Jensen TISSUES

Set type: genes or proteins expressed in a tissue or cell type
Resource: http://tissues.jensenlab.org/

Genes (27):
ABCC11 AQP5 CEACAM5 CFTR CLEC2A CST6 DCD EDA2R EDAR EDARADD IVL KRT14 KRT15 KRT18 KRT19 KRT5 KRT7 KRT8 LIF PIP SGO1 SLC18A3 TAC1 TSKU UCHL1
VIP XK
